# OV-90

Organism: Homo sapiens
Source: Harmonizome dataset Sanger Dependency Map Cancer Cell Line Proteomics
Set type: cell line
Association: gene-cell line associations by differential expression of genes across cell lines
Measurement: protein expression by mass spectrometry

cell line derived from Ovarian Carcinoma Metastasis (Cell Model Passports, SIDM01141)

Higher abundance (100):
- HPSE (heparanase)
- PON2 (paraoxonase 2)
- LGR4 (leucine rich repeat containing G protein-coupled receptor 4)
- RAB8B (RAB8B, member RAS oncogene family)
- CEACAM7 (CEA cell adhesion molecule 7)
- NDUFA5 (NADH:ubiquinone oxidoreductase subunit A5)
- SNAP29 (synaptosome associated protein 29)
- ZNF248 (zinc finger protein 248)
- AGK (acylglycerol kinase)
- CDC50A (cell division cycle 50 P4-ATPase accessory subunit A)
- NDUFS1 (NADH:ubiquinone oxidoreductase core subunit S1)
- ARMC8 (armadillo repeat containing 8)
- ACE2 (angiotensin converting enzyme 2)
- DNAH8 (dynein axonemal heavy chain 8)
- GLUD1 (glutamate dehydrogenase 1)
- SYNJ2BP (synaptojanin 2 binding protein)
- KIAA0319L (KIAA0319 like)
- GXYLT1 (glucoside xylosyltransferase 1)
- TRDN (triadin)
- LSS (lanosterol synthase)
- UBAC2 (UBA domain containing 2)
- DNAJC3 (DnaJ heat shock protein family (Hsp40) member C3)
- MGST2 (microsomal glutathione S-transferase 2)
- PDHB (pyruvate dehydrogenase E1 subunit beta)
- FLOT2 (flotillin 2)
- C2orf72 (chromosome 2 open reading frame 72)
- CPD (carboxypeptidase D)
- CRKL (CRK like proto-oncogene, adaptor protein)
- PDHX (pyruvate dehydrogenase complex component X)
- TSPAN8 (tetraspanin 8)
- SEC62 (SEC62 preprotein translocation factor)
- CD63 (CD63 molecule)
- B4GAT1 (beta-1,4-glucuronyltransferase 1)
- LAMP1 (lysosome associated membrane protein 1)
- NDUFS8 (NADH:ubiquinone oxidoreductase core subunit S8)
- TSPAN3 (tetraspanin 3)
- GLG1 (golgi glycoprotein 1)
- CLCA1 (chloride channel accessory 1)
- LENG1 (leukocyte receptor cluster member 1)
- PTPN12 (protein tyrosine phosphatase non-receptor type 12)
- FCGRT (Fc gamma receptor and transporter)
- MOSPD2 (motile sperm domain containing 2)
- TGOLN2 (trans-golgi network protein 2)
- NDUFV2 (NADH:ubiquinone oxidoreductase core subunit V2)
- NUDT9 (nudix hydrolase 9)
- NR2C2 (nuclear receptor subfamily 2 group C member 2)
- NDUFV3 (NADH:ubiquinone oxidoreductase subunit V3)
- SERPIND1 (serpin family D member 1)
- L1CAM (L1 cell adhesion molecule)
- TST (thiosulfate sulfurtransferase)
- NDUFS4 (NADH:ubiquinone oxidoreductase subunit S4)
- DLD (dihydrolipoamide dehydrogenase)
- TMEM245 (transmembrane protein 245)
- SLC25A6 (solute carrier family 25 member 6)
- ATP1B1 (ATPase Na+/K+ transporting subunit beta 1)
- TMUB1 (transmembrane and ubiquitin like domain containing 1)
- TMX2 (thioredoxin related transmembrane protein 2)
- NDUFA7 (NADH:ubiquinone oxidoreductase subunit A7)
- SYPL1 (synaptophysin like 1)
- GDPD1 (glycerophosphodiester phosphodiesterase domain containing 1)
- HSD17B11 (hydroxysteroid 17-beta dehydrogenase 11)
- AKAP1 (A-kinase anchoring protein 1)
- SSBP1 (single stranded DNA binding protein 1)
- AUH (AU RNA binding methylglutaconyl-CoA hydratase)
- TCN1 (transcobalamin 1)
- NAPG (NSF attachment protein gamma)
- ATP11A (ATPase phospholipid transporting 11A)
- PCCB (propionyl-CoA carboxylase subunit beta)
- NDUFA2 (NADH:ubiquinone oxidoreductase subunit A2)
- MRPS33 (mitochondrial ribosomal protein S33)
- PCYOX1 (prenylcysteine oxidase 1)
- LOC442389
- OSTC (oligosaccharyltransferase complex non-catalytic subunit)
- EPSTI1 (epithelial stromal interaction 1)
- ARK2N (arkadia (RNF111) N-terminal like PKA signaling regulator 2N)
- ARHGAP5 (Rho GTPase activating protein 5)
- DPYD (dihydropyrimidine dehydrogenase)
- GSTK1 (glutathione S-transferase kappa 1)
- MRPL51 (mitochondrial ribosomal protein L51)
- MED15 (mediator complex subunit 15)
- UGT1A6 (UDP glucuronosyltransferase family 1 member A6)
- NDUFS5 (NADH:ubiquinone oxidoreductase subunit S5)
- COX4I1 (cytochrome c oxidase subunit 4I1)
- APOE (apolipoprotein E)
- TFAM (transcription factor A, mitochondrial)
- PEX14 (peroxisomal biogenesis factor 14)
- TIMM50 (translocase of inner mitochondrial membrane 50)
- FBXL19 (F-box and leucine rich repeat protein 19)
- CLPTM1 (CLPTM1 regulator of GABA type A receptor forward trafficking)
- VAPA (VAMP associated protein A)
- NPC1 (NPC intracellular cholesterol transporter 1)
- NDUFB8 (NADH:ubiquinone oxidoreductase subunit B8)
- PCCA (propionyl-CoA carboxylase subunit alpha)
- NDUFB3 (NADH:ubiquinone oxidoreductase subunit B3)
- TOMM7 (translocase of outer mitochondrial membrane 7)
- GOLM1 (golgi membrane protein 1)
- ATP1A1 (ATPase Na+/K+ transporting subunit alpha 1)
- PTCD3 (pentatricopeptide repeat domain 3)
- PDIA4 (protein disulfide isomerase family A member 4)
- OR7E7P (olfactory receptor family 7 subfamily E member 7 pseudogene)

Lower abundance (99):
CTR9, SF3B6, PATL1, NACC1, SARNP, PACSIN3, PRKAA1, MICALL1, UQCC1, DRG1, NFATC2IP, ERC1, RNF220, SH3GL1, MAP2K1, FILIP1, UBFD1, UBXN1, TRAPPC8, MBIP, PPP6R3, LOC105375028, SMARCD2, POLDIP3, ARMC1,
DNAJB1, SNRNP27, STX2, PRMT5, UBXN6, PPWD1, USP15, LOC105375357, WDR55, HPYR1, UBLCP1, MTNAP1, PPP1CB, EIF3C, POLR3A, POLR1G, CHORDC1, PRMT3, TTTY16, RABIF, ANP32E, GMPS, COPS7A, CCDC71, INTS6,
TAB1, RPRD1B, RNF40, TOLLIP, AP1M1, SF3A2, NECAB2, KRT2, TSR1, PAK2, PLCB3, MTA2, VPS52, SMAP1, USP14, PMM2, EIF3M, DDX20, FMN1, CPSF4, STRN3, DCTN4, CUL2, USP8, UBXN7,
STARD7, PSMF1, HECTD3, MAP3K3, ACOX3, LSM14B, MAP7D1, DDX42, IVD, TRMT1L, PEF1, SEC23B, COPS3, PAFAH1B1, DDX46, PEA15, ANKRD17, POLR2G, RANGAP1, EFCAB5, SCG2, CSTF1, ILK, POLR2A

Link: https://cellmodelpassports.sanger.ac.uk/passports/SIDM01141
